microRNA set: inhibition of non-skeletal tissue mineralization (GO:0140928)
Species: Mus musculus
Database: miEAA, GO Annotations indirect mature

microRNAs (34):
mmu-miR-466f-3p, mmu-miR-669c-3p, mmu-miR-1981-5p, mmu-miR-9-5p, mmu-miR-134-5p, mmu-miR-1971, mmu-miR-466q, mmu-miR-1192, mmu-miR-223-3p, mmu-miR-7b-5p, mmu-miR-129-2-3p, mmu-miR-3085-3p, mmu-miR-590-3p, mmu-miR-1199-5p, mmu-miR-3064-5p, mmu-miR-467f, mmu-miR-10a-3p, mmu-miR-3089-5p, mmu-miR-7a-5p, mmu-miR-155-5p, mmu-miR-495-3p, mmu-miR-709, mmu-miR-5101, mmu-miR-129-1-3p, mmu-miR-122-5p,
mmu-miR-27a-5p, mmu-miR-340-5p, mmu-miR-34c-5p, mmu-miR-466h-3p, mmu-miR-3087-3p, mmu-miR-1195, mmu-miR-181a-5p, mmu-miR-380-3p, mmu-miR-425-5p
